Organism: Homo sapiens
Source: Human Phenotype Ontology gene annotations

Genes with this phenotype in their diseases (3):
- ARHGDIA (Rho GDP dissociation inhibitor alpha): nephrotic syndrome, type 8 (OMIM:615244)
- COL4A3 (collagen type IV alpha 3 chain): Alport syndrome 3b, autosomal recessive (OMIM:620536, 1/6)
- COL4A4 (collagen type IV alpha 4 chain): hematuria, benign familial, 1 (OMIM:141200)

Phenotype: Thin glomerular basement membrane
Decreased thickness of the glomerular basement membrane (GBM), measured from endothelial to visceral epithelial plasma membrane and mainly attributable to a decrease in thickness of the lamina densa, generally to an overall thickness more than 2 standard deviations less than that of the normal mean GBM thickness for health age- and sex matched individuals. May be focal or diffuse, although the term thin GBMs generally implies thinning of over 50% of GBMs.
Identifier: HP:0012577
Parent terms: is a Abnormal glomerular basement membrane morphology
